Diverticulitis
Homo sapiens, Harmonizome dataset DISEASES Text-mining Gene-Disease Association Evidence Scores 2025

Set type: disease
Association: gene-disease associations from automated text-mining of biomedical literature
Measurement: association by text-mining

Genes (187):
CRP, ATP12A, ATP4A, PHGR1, LAMB4, IL6, ARHGAP15, TNF, ALB, GPT, CEACAM5, COLQ, IL1B, F2, TNFSF15, IL10, CD4, IFNG, IL1A, F3, IL17A, KRT20, INS, GPT2, CD8A,
CXCL8, GAL, IL2, KIT, ACE, LTF, ELN, TAC1, SASH3, SLC35F3, CSF3, TGFB1, JAK2, CD68, NOD2, TLR4, ACE2, IL6R, SERPINC1, KRT7, CD34, JAK1, SLC6A4, IL22, FOXP3,
CTLA4, IL18, IL4, DEFA5, CYP3A4, CALCB, GCG, SST, IL13, CD274, CDX2, BRAF, ATG16L1, MPO, MME, CD19, SYP, PTPRC, PIK3C2A, AAK1, AFP, RASAL3, TPH1, RHOU, TMEM201,
CHGA, EGFR, MUC2, VIP, KRAS, TP53, HTR4, IL7, IRGM, KLK3, MMP9, TYK2, CRISPLD2, WDR70, STAT3, MLH1, PAX8, CCL2, IL23R, PTGS2, PRTN3, PYY, MSH2, MSH6, COL3A1,
ANO1, NCAM1, MADCAM1, TLR2, ZNF593, RET, GAST, C11orf65, OCLN, ENTPD7, CD163, S100A10, UNC50, CD80, HP, PRAMEF19, SERF1A, PMS2, POMC, CKM, CD5, FUT4, SERPINA1, KNG1, LCN2,
SEPTIN9, CD86, JAK3, HAMP, PXDN, TIMP1, GUCA2B, MUC1, PXDNL, ACR, CSF2, SERPING1, CXCL10, HRH2, MYD88, CTAGE1, CD28, PLG, FAM185A, FCGR3B, HSD11B1L, IL5, MUC12, AKT1, IL33,
CDH1, CALB2, CKMT2, CKMT1B, MUC16, PDGFRA, FCGR3A, CKB, ERBB2, PDCD1, TNFRSF1A, ALK, CTNNB1, IL1R1, ZSCAN20, PIK3CA, IFNB1, MMP1, GALR1, BCL6, ADIPOQ, TCAF1, MUC6, MTOR, REN,
UCHL1, EFEMP1, CD79A, KRT222, CD163L1, NFKB1, KDR, EPO, EGF, ORM2, ESR1, B2M
